Set: MP_INCREASED_CORNEA_STROMA_THICKNESS
Species: Mus musculus
Database: MSigDB 2026.2.Mm, Mammalian Phenotype Ontology
Description: increased width of the lamellated connective tissue layer of the cornea
Exact source: MP:0009742

Members (6):
Gsdma3 Map3k1 Msx2 Pxdn Slc4a11 Tgfa
